# Aqueductal Stenosis

Organism: Homo sapiens
Source: Enrichr library DisGeNET
Set type: genes associated with a disease
Resource: https://www.disgenet.org

Genes (13):
- SIN3A (SIN3 transcription regulator family member A)
- RND3 (Rho family GTPase 3)
- CCDC88C (coiled-coil and HOOK domain protein 88C)
- PTEN (phosphatase and tensin homolog)
- CRPPA (CDP-L-ribitol pyrophosphorylase A)
- FANCB (FA complementation group B)
- FGFR2 (fibroblast growth factor receptor 2)
- SF3B4 (splicing factor 3b subunit 4)
- THAS (thoracoabdominal syndrome)
- SLC12A6 (solute carrier family 12 member 6)
- HYDIN (HYDIN axonemal central pair apparatus protein)
- IFT122 (intraflagellar transport 122)
- L1CAM (L1 cell adhesion molecule)
